Set: Walking
Species: Homo sapiens
Database: Enrichr library dbGaP
Set type: genes mapped to variants associated with a trait
Resource: http://www.ncbi.nlm.nih.gov/gap

Genes (9):
F13A1 GRID1 TBC1D5 HAPLN1 TFG ARHGAP10 VLDLR-AS1 CYYR1 NALF1
